Synaptic term: dendritic transport of mitochondrion
Species: Homo sapiens
Database: SynGO expert annotations, shown on human orthologs
Identifier: GO:0098939
Parent terms: under dendritic transport

Genes annotated directly (1):
- WASF1 (WASP family member 1): (Cultured neurons, RNAi / shRNA, Confocal) PMID 18287015
